Compound: Dabrafenib
Species: Homo sapiens
Database: DSigDB
Evidence: kinase inhibitor profiling, LINCS panel

Targets (125):
- ABL1 (ABL proto-oncogene 1, non-receptor tyrosine kinase): 0.2% of control activity at 10uM; 7.7% of control activity at 10uM; 14.0% of control activity at 10uM; 0.1% of control activity at 10uM
- ABL2 (ABL proto-oncogene 2, non-receptor tyrosine kinase): 9.3% of control activity at 10uM
- ACVR1 (activin A receptor type 1): 7.2% of control activity at 10uM
- ACVR1B (activin A receptor type 1B): 12.0% of control activity at 10uM
- AURKB (aurora kinase B): 6.2% of control activity at 10uM
- AXL (AXL receptor tyrosine kinase): 10.0% of control activity at 10uM
- BLK (BLK proto-oncogene, Src family tyrosine kinase): 3.0% of control activity at 10uM
- BMPR1B (bone morphogenetic protein receptor type 1B): 0.1% of control activity at 10uM
- BMPR2 (bone morphogenetic protein receptor type 2): 7.2% of control activity at 10uM
- BRAF (B-Raf proto-oncogene, serine/threonine kinase): 0.1% of control activity at 10uM; 0.0% of control activity at 10uM
- BRSK1 (BR serine/threonine kinase 1): 7.2% of control activity at 10uM
- BRSK2 (BR serine/threonine kinase 2): 5.8% of control activity at 10uM
- BTK (Bruton tyrosine kinase): 13.0% of control activity at 10uM
- BUB1 (BUB1 mitotic checkpoint serine/threonine kinase): 1.4% of control activity at 10uM
- CAMK1 (calcium/calmodulin dependent protein kinase I): 8.6% of control activity at 10uM
- CAMK1D (calcium/calmodulin dependent protein kinase ID): 1.6% of control activity at 10uM
- CDK13 (cyclin dependent kinase 13): 3.1% of control activity at 10uM
- CDK14 (cyclin dependent kinase 14): 4.6% of control activity at 10uM
- CDK15 (cyclin dependent kinase 15): 2.5% of control activity at 10uM
- CDK16 (cyclin dependent kinase 16): 0.0% of control activity at 10uM
- CDK17 (cyclin dependent kinase 17): 0.0% of control activity at 10uM
- CDK18 (cyclin dependent kinase 18): 0.0% of control activity at 10uM
- CDK19 (cyclin dependent kinase 19): 0.6% of control activity at 10uM
- CDK2 (cyclin dependent kinase 2): 0.4% of control activity at 10uM
- CDK3 (cyclin dependent kinase 3): 0.2% of control activity at 10uM
- CDK4 (cyclin dependent kinase 4): 0.3% of control activity at 10uM
- CDK5 (cyclin dependent kinase 5): 2.8% of control activity at 10uM
- CDK7 (cyclin dependent kinase 7): 3.4% of control activity at 10uM
- CDK8 (cyclin dependent kinase 8): 3.2% of control activity at 10uM
- CDKL2 (cyclin dependent kinase like 2): 0.7% of control activity at 10uM
- CDKL5 (cyclin dependent kinase like 5): 0.3% of control activity at 10uM
- CIT (citron rho-interacting serine/threonine kinase): 0.8% of control activity at 10uM
- CLK3 (CDC like kinase 3): 15.0% of control activity at 10uM
- COQ8A (coenzyme Q8A): 0.0% of control activity at 10uM
- COQ8B (coenzyme Q8B): 0.0% of control activity at 10uM
- CSF1R (colony stimulating factor 1 receptor): 1.8% of control activity at 10uM
- CSK (C-terminal Src kinase): 0.1% of control activity at 10uM
- DCLK1 (doublecortin like kinase 1): 3.3% of control activity at 10uM
- DCLK2 (doublecortin like kinase 2): 1.6% of control activity at 10uM
- DCLK3 (doublecortin like kinase 3): 1.8% of control activity at 10uM
- DDR1 (discoidin domain receptor tyrosine kinase 1): 4.0% of control activity at 10uM
- DYRK1B (dual specificity tyrosine phosphorylation regulated kinase 1B): 14.0% of control activity at 10uM
- EGFR (epidermal growth factor receptor): 14.0% of control activity at 10uM
- EIF2AK1 (eukaryotic translation initiation factor 2 alpha kinase 1): 4.6% of control activity at 10uM
- EIF2AK4 (eukaryotic translation initiation factor 2 alpha kinase 4): 0.7% of control activity at 10uM
- EPHA1 (EPH receptor A1): 13.0% of control activity at 10uM
- EPHA3 (EPH receptor A3): 6.0% of control activity at 10uM
- EPHB6 (EPH receptor B6): 1.0% of control activity at 10uM
- ERBB2 (erb-b2 receptor tyrosine kinase 2): 6.0% of control activity at 10uM
- ERBB3 (erb-b2 receptor tyrosine kinase 3): 0.3% of control activity at 10uM
- FGR (FGR proto-oncogene, Src family tyrosine kinase): 11.0% of control activity at 10uM
- FRK (fyn related Src family tyrosine kinase): 4.6% of control activity at 10uM
- FYN (FYN proto-oncogene, Src family tyrosine kinase): 10.0% of control activity at 10uM
- GAK (cyclin G associated kinase): 1.6% of control activity at 10uM
- HCK (HCK proto-oncogene, Src family tyrosine kinase): 2.8% of control activity at 10uM
- HIPK1 (homeodomain interacting protein kinase 1): 1.0% of control activity at 10uM
- HIPK2 (homeodomain interacting protein kinase 2): 2.2% of control activity at 10uM
- HIPK3 (homeodomain interacting protein kinase 3): 1.6% of control activity at 10uM
- HIPK4 (homeodomain interacting protein kinase 4): 5.1% of control activity at 10uM
- ITK (IL2 inducible T cell kinase): 4.8% of control activity at 10uM
- JAK1 (Janus kinase 1): 0.3% of control activity at 10uM
- JAK2 (Janus kinase 2): 13.0% of control activity at 10uM
- JAK3 (Janus kinase 3): 1.0% of control activity at 10uM
- KIT (KIT proto-oncogene, receptor tyrosine kinase): 4.2% of control activity at 10uM; 1.8% of control activity at 10uM; 8.4% of control activity at 10uM; 1.9% of control activity at 10uM
- LCK (LCK proto-oncogene, Src family tyrosine kinase): 1.8% of control activity at 10uM
- LIMK1 (LIM domain kinase 1): 0.6% of control activity at 10uM
- LIMK2 (LIM domain kinase 2): 0.0% of control activity at 10uM
- LYN (LYN proto-oncogene, Src family tyrosine kinase): 6.7% of control activity at 10uM
- MAP2K4 (mitogen-activated protein kinase kinase 4): 1.4% of control activity at 10uM
- MAP2K5 (mitogen-activated protein kinase kinase 5): 0.3% of control activity at 10uM
- MAP3K10 (mitogen-activated protein kinase kinase kinase 10): 9.6% of control activity at 10uM
- MAP3K11 (mitogen-activated protein kinase kinase kinase 11): 11.0% of control activity at 10uM
- MAP3K20 (mitogen-activated protein kinase kinase kinase 20): 1.0% of control activity at 10uM
- MAP3K9 (mitogen-activated protein kinase kinase kinase 9): 12.0% of control activity at 10uM
- MAPK10 (mitogen-activated protein kinase 10): 11.0% of control activity at 10uM
- MAPK8 (mitogen-activated protein kinase 8): 6.1% of control activity at 10uM
- MELK (maternal embryonic leucine zipper kinase): 13.0% of control activity at 10uM
- MET (MET proto-oncogene, receptor tyrosine kinase): 13.0% of control activity at 10uM; 7.4% of control activity at 10uM
- MKNK2 (MAPK interacting serine/threonine kinase 2): 0.3% of control activity at 10uM
- NEK1 (NIMA related kinase 1): 14.0% of control activity at 10uM
- NEK11 (NIMA related kinase 11): 0.2% of control activity at 10uM
- NEK2 (NIMA related kinase 2): 7.0% of control activity at 10uM
- NEK6 (NIMA related kinase 6): 0.3% of control activity at 10uM
- NEK7 (NIMA related kinase 7): 1.6% of control activity at 10uM
- NEK9 (NIMA related kinase 9): 3.2% of control activity at 10uM
- NLK (nemo like kinase): 15.0% of control activity at 10uM
- NTRK2 (neurotrophic receptor tyrosine kinase 2): 14.0% of control activity at 10uM
- PAK3 (p21 (RAC1) activated kinase 3): 3.0% of control activity at 10uM
- PAK4 (p21 (RAC1) activated kinase 4): 15.0% of control activity at 10uM
- PAK5 (p21 (RAC1) activated kinase 5): 5.8% of control activity at 10uM
- PDGFRB (platelet derived growth factor receptor beta): 14.0% of control activity at 10uM
- PI4KB (phosphatidylinositol 4-kinase beta): 0.7% of control activity at 10uM
- PIK3C2B (phosphatidylinositol-4-phosphate 3-kinase catalytic subunit type 2 beta): 0.1% of control activity at 10uM
- PLK4 (polo like kinase 4): 0.0% of control activity at 10uM
- PRKAA1 (protein kinase AMP-activated catalytic subunit alpha 1): 1.9% of control activity at 10uM
- PRKAA2 (protein kinase AMP-activated catalytic subunit alpha 2): 1.2% of control activity at 10uM
- PRKD1 (protein kinase D1): 2.0% of control activity at 10uM
- PRKD2 (protein kinase D2): 1.0% of control activity at 10uM
- PRKD3 (protein kinase D3): 11.0% of control activity at 10uM
- PTK6 (protein tyrosine kinase 6): 1.1% of control activity at 10uM
- RAF1 (Raf-1 proto-oncogene, serine/threonine kinase): 0.0% of control activity at 10uM
- RIPK2 (receptor interacting serine/threonine kinase 2): 2.6% of control activity at 10uM
- RPS6KA1 (ribosomal protein S6 kinase A1): 1.6% of control activity at 10uM
- RPS6KB1 (ribosomal protein S6 kinase B1): 8.4% of control activity at 10uM
- SIK1 (salt inducible kinase 1): 0.7% of control activity at 10uM
- SLC12A7 (solute carrier family 12 member 7): 4.5% of control activity at 10uM
- SRC (SRC proto-oncogene, non-receptor tyrosine kinase): 4.1% of control activity at 10uM
- SRMS (src-related kinase lacking C-terminal regulatory tyrosine and N-terminal myristylation sites): 0.0% of control activity at 10uM
- STK10 (serine/threonine kinase 10): 0.2% of control activity at 10uM
- STK16 (serine/threonine kinase 16): 5.8% of control activity at 10uM
- STK25 (serine/threonine kinase 25): 10.0% of control activity at 10uM
- STK36 (serine/threonine kinase 36): 0.4% of control activity at 10uM
- TAOK2 (TAO kinase 2): 9.6% of control activity at 10uM
- TEK (TEK receptor tyrosine kinase): 2.2% of control activity at 10uM
- TESK1 (testis associated actin remodelling kinase 1): 0.0% of control activity at 10uM
- TGFBR1 (transforming growth factor beta receptor 1): 0.0% of control activity at 10uM
- TGFBR2 (transforming growth factor beta receptor 2): 4.0% of control activity at 10uM
- TIE1 (tyrosine kinase with immunoglobulin like and EGF like domains 1): 12.0% of control activity at 10uM
- TNIK (TRAF2 and NCK interacting kinase): 10.0% of control activity at 10uM
- TNK1 (tyrosine kinase non receptor 1): 1.3% of control activity at 10uM
- TYK2 (tyrosine kinase 2): 2.4% of control activity at 10uM
- ULK1 (unc-51 like autophagy activating kinase 1): 10.0% of control activity at 10uM
- ULK2 (unc-51 like autophagy activating kinase 2): 1.6% of control activity at 10uM
- ULK3 (unc-51 like kinase 3): 0.6% of control activity at 10uM
- YES1 (YES proto-oncogene 1, Src family tyrosine kinase): 14.0% of control activity at 10uM
